Organism: Homo sapiens
Source: Harmonizome dataset DISEASES Experimental Gene-Disease Association Evidence Scores
Set type: disease
Association: gene-disease associations by integrating evidence from experimental studies
Measurement: genetic association by data aggregation from genome-wide association and other genetic association studies

Genes (9):
HLA-DRB1, DEFA1B, APOL1, MTMR3, HLA-A, TNFSF13, TNFSF12, MPDU1, ACOXL

Gene set: nephritis
